Gene list: Male vs sham
Species: Homo sapiens
Database: Enrichr library Enrichr Users Contributed Lists 2020
Set type: gene lists contributed by users
Resource: https://maayanlab.cloud/Enrichr

Genes (15):
- RHCE (Rh blood group CcEe antigens)
- MYBL1 (MYB proto-oncogene like 1)
- RGS13 (regulator of G protein signaling 13)
- GBP3 (guanylate binding protein 3)
- GBP1 (guanylate binding protein 1)
- RASSF6 (Ras association domain family member 6)
- GZMB (granzyme B)
- CDC20 (cell division cycle 20)
- GBP2 (guanylate binding protein 2)
- RHD (Rh blood group D antigen)
- FCAMR (Fc alpha and mu receptor)
- AICDA (activation induced cytidine deaminase)
- NUGGC (nuclear GTPase, germinal center associated)
- CCL24 (C-C motif chemokine ligand 24)
- GZMH (granzyme H)
